Organism: Xenopus tropicalis
Source: Gene Ontology annotations
Aspect: biological process
Evidence codes: IBA biological aspect of ancestor; ISS sequence or structural similarity

Genes annotated directly (3):
- aida (axin interactor, dorsalization associated): involved in, IBA
- foxi3.2 (forkhead box I3, gene 2): acts upstream of or within, ISS
- ventx1.2 (VENT homeobox 1, gene 2): acts upstream of or within, ISS

GO term: determination of ventral identity
The regionalization process that results in the determination of the identity of part of an organism or organ where those parts are of the type that occur in the ventral region. Identity is considered to be the aggregate of characteristics by which a structure is recognized.
Identifier: GO:0048264
Synonyms: determination of abaxial identity
Parent terms: is a dorsal/ventral pattern formation; part of determination of dorsal/ventral asymmetry
